NFIC (nuclear factor I C)
Homo sapiens, ChEA3 tissue library, skin

Content: genes co-expressed with the factor in samples of this tissue

Co-expressed genes (300):
NFIX, SKI, NCOR2, CYB5R3, EHD2, MEF2D, TNRC18, TNS2, PACS1, HGSNAT, MGRN1, ATN1, ADGRA2, OSBPL5, DLGAP4, RERE, ZMIZ1, KANK2, CTDSP2, VASN, MYO1C, THRA, PKD1, CAMTA2, SLIT3,
SORBS3, CD248, WDTC1, MYADM, PIP5K1C, MLLT1, TNFRSF1A, TNS1, ENG, LRP1, MTSS2, ARHGAP35, AHDC1, ZHX3, BRD4, PDGFRB, AEBP1, GNA11, CREB3L1, MAP4, SCAMP4, PODN, SRCAP, STAT6, MXRA8,
SETD1B, ISLR, MED16, MTCL2, BOC, MEGF6, SAMD4B, CIC, DVL3, ZYX, ZNF865, PTPN23, NDST1, ABL1, RP11-958N24.1, BCL9L, MMP2, IGFBP4, SOD3, HDAC7, ZCCHC24, AC138969.4, RIPOR1, CTIF, SYDE1,
NFATC4, RIN3, SSC5D, COL6A1, LRP10, FHIP2B, PCDHGB7, GLIS2, RP11-1212A22.1, NFASC, CTDSP1, PRELP, MYL9, MRC2, NUMBL, TRIOBP, PNPLA2, LOXL1, DMPK, PPP1R9B, ZER1, COL6A2, TBC1D17, PKD1P1, RAB11B,
WASF2, RAB11FIP5, H6PD, CSF1, ADAMTS2, MRGPRF, TGFB1I1, RAB3IL1, ADAM33, MAN2B2, CNTNAP1, MAPK7, PRKACA, SMPD1, LMOD1, FBLN2, LAMB2, PCOLCE, PEA15, CACNA1C, AP2A1, ADRA2A, MLXIP, MAPK3, TNFSF12,
HDAC5, SERPING1, TTC7A, CAVIN1, HSPG2, TRIM8, PTPN21, CCDC92, TMEM127, EFEMP2, PLXND1, LMNA, ZSWIM8, TWIST2, CDC42BPB, IQSEC1, TOM1L2, RXRA, ATP2B4, ZBTB47, ARHGAP23, ANGPTL2, PHLDB1, SCARF2, TMEM119,
BGN, KMT2D, ATF7, VSTM4, ATP6V0CP3, MAP2K7, MXRA5, ARHGAP17, RTL8C, PRRX2, C1R, FMOD, HSPB6, ANTXR1, PCDHGC3, RARA, SPEG, ANXA11, ECE1, CLIP3, PDLIM2, TRAM2, PLBD2, PLPP3, IDUA,
MAPKAPK2, COL16A1, A4GALT, EXT1, HIC1, MAVS, SUN2, EMILIN1, INF2, TESK1, AHRR, GJD3, RAB11FIP3, MGAT1, FBLN5, EPAS1, GBF1, RNH1, ADD1, CALCOCO1, GRINA, GAS2L1, PLXNA3, LIMS2, ANKRD11,
POLR2A, ANKRD52, GSE1, TP53I11, PPARD, MBD6, PLPPR2, PIEZO1, SGSH, IL1R1, PCDHGB5, BICRA, PDLIM7, FAM20C, CIZ1, SH3PXD2A, MXD4, CRTC3, EVA1B, JCAD, MRTFA, NHERF2, COL1A1, JDP2, AKT2,
TBC1D20, ZMIZ2, PNMA8B, GNAI2, CHD3, CDIPT, RP11-603B24.2, TGOLN2, LRFN3, SUPT6H, TEAD3, HSPB7, WIZ, CRTC1, TFE3, PARVA, LMCD1, MAP3K6, CLIP2, LASP1, COL12A1, EFS, PINK1, ACTN4, FBRS,
TLE5, BACE1, GREM2, PRRX1, TLN1, POM121C, CLPTM1, RNPEPL1, ADCY3, CDC42EP1, LTBP3, RCN3, AC234582.2, NUCB1, RELA, RAI1, ZBTB4, D2HGDH, PALM, SNX9, FBXL7, KIRREL1, ARHGEF25, GLI3, PCNX3,
ELN, FLNC, RP11-697E2.7, STING1, ARHGDIA, UBXN6, CBX7, HNRNPUL2-BSCL2, MED15, PML, LAMP1, ZDHHC1, BCL3, BRI3, MFAP4, METRNL, CUEDC1, SMARCC2, GATAD2B, PI4KA, NATD1, TCIRG1, KREMEN1, HSD3B7, TSC2
